Hepatitis C virus genotype 6 NS5A protein
Homo sapiens, Enrichr library Virus-Host PPI P-HIPSTer 2020

Set type: human proteins that interact, or are predicted to interact, with a virus or viral protein
Resource: http://phipster.org/

Genes (24):
AJUBA, ATM, B2M, BAG3, CLTC, CSNK2A1, CTNNB1, FN1, GRB2, PHKG2, PRSS1, PRSS3P2, PXN, SFN, SRC, STAT1, STAT3, SUMO1, YWHAB, YWHAE, YWHAG, YWHAH, YWHAQ, YWHAZ
